Methanococcus maripaludis: curated Gene Ontology annotations
Source: UniProt-GOA
Evidence codes: IPI physical interaction

protein binding (molecular function, GO:0005515)
- glnBII (Nitrogen fixation nifHD region glnB-like protein 2): enables, IPI with UniProtKB:P0CW44 PMID:16777963
- glnBI (Nitrogen fixation nifHD region glnB-like protein 1): enables, IPI with UniProtKB:P0CW46 PMID:16777963
